# spindle cell rhabdomyosarcoma

Organism: Homo sapiens
Source: Harmonizome dataset DISEASES Text-mining Gene-Disease Association Evidence Scores
Set type: disease
Association: gene-disease associations from automated text-mining of biomedical literature
Measurement: association by text-mining

Genes (19):
- MYOD1 (myogenic differentiation 1)
- MYOG (myogenin)
- TEAD1 (TEA domain transcription factor 1)
- MB (myoglobin)
- NCOA2 (nuclear receptor coactivator 2)
- EML5 (EMAP like 5)
- CALD1 (caldesmon 1)
- SRMS (src-related kinase lacking C-terminal regulatory tyrosine and N-terminal myristylation sites)
- KIF18A (kinesin family member 18A)
- NCOA1 (nuclear receptor coactivator 1)
- CD34 (CD34 molecule)
- WT1 (WT1 transcription factor)
- TTN (titin)
- PAX3 (paired box 3)
- MYF6 (myogenic factor 6)
- PIK3CA (phosphatidylinositol-4,5-bisphosphate 3-kinase catalytic subunit alpha)
- MYF5 (myogenic factor 5)
- MDM2 (MDM2 proto-oncogene)
- ALK (ALK receptor tyrosine kinase)
